Organism: Homo sapiens
Source: Enrichr library DisGeNET
Set type: genes associated with a disease
Resource: https://www.disgenet.org

Genes (20):
HERC2, LEMD3, LYST, MAGEL2, MITF, MKRN3, MKRN3-AS1, NDN, NPAP1, OCRL, PAH, PALB2, PMPCA, PWAR1, PWRN1, SNHG14, SNORD115-1, SNORD116-1, SNRPN, TP63

Set: Generalized hypopigmentation
